Gene list: PMC4196925-pone.0109760.s005.xlsx-Supp Table 1 Genes In Immune mo-PATZ1 Mod PATZ1
Species: Homo sapiens
Database: Enrichr library Rummagene transcription factors
Study: PMC4196925
Set type: gene sets mined from supplementary tables of open-access papers
Resource: https://rummagene.com/

Genes (84):
- DIS3L2 (DIS3 like 3'-5' exoribonuclease 2)
- EHMT2 (euchromatic histone lysine methyltransferase 2)
- EIF2B5 (eukaryotic translation initiation factor 2B subunit epsilon)
- PIDD1 (p53-induced death domain protein 1)
- SDR39U1 (short chain dehydrogenase/reductase family 39U member 1)
- URB2 (URB2 ribosome biogenesis homolog)
- ANKS3 (ankyrin repeat and sterile alpha motif domain containing 3)
- MSTO1 (misato mitochondrial distribution and morphology regulator 1)
- QTRT1 (queuine tRNA-ribosyltransferase catalytic subunit 1)
- DCAF1 (DDB1 and CUL4 associated factor 1)
- CENPV (centromere protein V)
- TTC3 (tetratricopeptide repeat domain 3)
- GNL3 (G protein nucleolar 3)
- LUC7L (LUC7 like)
- BRIX1 (biogenesis of ribosomes BRX1)
- PATZ1 (POZ/BTB and AT hook containing zinc finger 1)
- NOP58 (NOP58 ribonucleoprotein)
- IARS1 (isoleucyl-tRNA synthetase 1)
- PDE6B (phosphodiesterase 6B)
- TDP1 (tyrosyl-DNA phosphodiesterase 1)
- ALKBH8 (alkB homolog 8, tRNA methyltransferase)
- DHX37 (DEAH-box helicase 37)
- KRI1 (KRI1 homolog)
- DPH2 (diphthamide biosynthesis 2)
- RCL1 (RNA terminal phosphate cyclase like 1)
- DCUN1D4 (defective in cullin neddylation 1 domain containing 4)
- INPP5E (inositol polyphosphate-5-phosphatase E)
- KLC2 (kinesin light chain 2)
- RRP15 (ribosomal RNA processing 15 homolog)
- MRPL9 (mitochondrial ribosomal protein L9)
- ZNF287 (zinc finger protein 287)
- NELFCD (negative elongation factor complex member C/D)
- NSMCE4A (NSE4A component of SMC5/6 complex)
- TYSND1 (trypsin like peroxisomal matrix peptidase 1)
- PTCD3 (pentatricopeptide repeat domain 3)
- RDH14 (retinol dehydrogenase 14)
- MYBBP1A (MYB binding protein 1a)
- NOL11 (nucleolar protein 11)
- TYW1B (tRNA-yW synthesizing protein 1 homolog B)
- TRMT11 (tRNA methyltransferase 11)
- ZNF202 (zinc finger protein 202)
- GCFC2 (GC-rich sequence DNA-binding factor 2)
- SRSF8 (serine and arginine rich splicing factor 8)
- TARS3 (threonyl-tRNA synthetase 3)
- SMYD5 (SMYD family member 5)
- URB1 (URB1 ribosome biogenesis factor)
- TEX10 (testis expressed 10)
- METTL16 (methyltransferase 16, RNA N6-adenosine)
- RUSF1 (RUS family member 1)
- PHF10 (PHD finger protein 10)
- LRRC14 (leucine rich repeat containing 14)
- TSR2 (TSR2 ribosome maturation factor)
- TUBGCP6 (tubulin gamma complex component 6)
- RBM19 (RNA binding motif protein 19)
- PEBP1 (phosphatidylethanolamine binding protein 1)
- TYW1 (tRNA-yW synthesizing protein 1 homolog)
- TTC27 (tetratricopeptide repeat domain 27)
- ATF7IP2 (activating transcription factor 7 interacting protein 2)
- MOCS2 (molybdenum cofactor synthesis 2)
- ZZZ3 (zinc finger ZZ-type containing 3)
- MAK16 (MAK16 homolog)
- ZNF639 (zinc finger protein 639)
- RBMX (RNA binding motif protein X-linked)
- FBXW4 (F-box and WD repeat domain containing 4)
- AKAP1 (A-kinase anchoring protein 1)
- TNPO2 (transportin 2)
- CFAP410 (cilia and flagella associated protein 410)
- MRPL32 (mitochondrial ribosomal protein L32)
- PRPS1 (phosphoribosyl pyrophosphate synthetase 1)
- GPATCH4 (G-patch domain containing 4 (gene/pseudogene))
- DPH1 (diphthamide biosynthesis 1)
- ZNF76 (zinc finger protein 76)
- CA11 (carbonic anhydrase 11 (inactive))
- BCS1L (BCS1 ubiquinol-cytochrome c reductase complex chaperone)
- WDR59 (WD repeat domain 59)
- EXOSC8 (exosome component 8)
- TAMM41 (TAM41 mitochondrial translocator assembly and maintenance homolog)
- METTL17 (methyltransferase like 17)
- DPH7 (diphthamide biosynthesis 7)
- TMEM267 (transmembrane protein 267)
- PCED1A (PC-esterase domain containing 1A)
- ANKS6 (ankyrin repeat and sterile alpha motif domain containing 6)
- ETAA1 (ETAA1 activator of ATR kinase)
- FNBP4 (formin binding protein 4)
